microRNA set: negative regulation of arachidonic acid secretion (GO:1900139)
Species: Mus musculus
Database: miEAA, GO Annotations indirect mature

microRNAs (7):
mmu-miR-140-5p, mmu-miR-196a-5p, mmu-miR-196b-5p, mmu-miR-329-3p, mmu-miR-362-3p, mmu-miR-546, mmu-miR-876-3p
